# positive regulation of cyclin-dependent protein serine/threonine kinase activity (GO:0045737)

Organism: Mus musculus
Source: miEAA, GO Annotations indirect mature

microRNAs (66):
- mmu-miR-208b-3p
- mmu-miR-5125
- mmu-miR-124-3p
- mmu-miR-222-3p
- mmu-miR-1971
- mmu-miR-129-5p
- mmu-miR-200a-3p
- mmu-miR-31-5p
- mmu-miR-208a-3p
- mmu-miR-340-5p
- mmu-miR-503-5p
- mmu-miR-362-3p
- mmu-miR-499-5p
- mmu-miR-495-3p
- mmu-miR-3110-5p
- mmu-miR-145a-5p
- mmu-miR-342-5p
- mmu-miR-182-5p
- mmu-miR-214-3p
- mmu-miR-200b-3p
- mmu-miR-497a-5p
- mmu-miR-5127
- mmu-miR-150-5p
- mmu-miR-5110
- mmu-miR-30a-5p
- mmu-miR-16-5p
- mmu-miR-758-3p
- mmu-miR-3083-5p
- mmu-miR-5101
- mmu-miR-433-3p
- mmu-miR-181a-5p
- mmu-miR-17-5p
- mmu-miR-1981-5p
- mmu-miR-149-5p
- mmu-miR-3094-5p
- mmu-miR-30c-5p
- mmu-miR-221-3p
- mmu-miR-199a-3p
- mmu-miR-129-2-3p
- mmu-miR-29b-1-5p
- mmu-miR-122-5p
- mmu-miR-540-3p
- mmu-miR-3473b
- mmu-let-7b-5p
- mmu-miR-195a-5p
- mmu-miR-3085-3p
- mmu-miR-15a-5p
- mmu-miR-206-3p
- mmu-miR-34a-5p
- mmu-miR-3088-3p
- mmu-miR-3064-5p
- mmu-miR-709
- mmu-miR-1192
- mmu-miR-692
- mmu-miR-302a-3p
- mmu-miR-5113
- mmu-miR-101a-3p
- mmu-miR-223-3p
- mmu-miR-129-1-3p
- mmu-miR-449a-5p
- mmu-miR-1896
- mmu-miR-34b-5p
- mmu-miR-1897-5p
- mmu-miR-133a-3p
- mmu-miR-155-5p
- mmu-miR-329-3p
